HP_LIMB_DYSTONIA
Homo sapiens, MSigDB 2026.2.Hs, Human Phenotype Ontology

Limb dystonia. A type of dystonia (abnormally increased muscular tone causing fixed abnormal postures) that affects muscles of the limbs. [https://orcid.org/0000-0002-0736-9199]

Exact source: HP:0002451

Members (100):
TRMT2B, EIF2AK2, TARDBP, SIGMAR1, TGIF1, ALS2, NKX6-2, ATP7B, NAV3, PI4K2A, TSPOAP1, SYNE1, SHH, SRPK3, STIL, HPCA, ATP5F1B, TH, SGCE, YIF1B, AFG2A, GNB1, GCH1, PANK2, SLC6A3,
NR4A2, ARX, GAS1, SPTLC2, CRIPTO, GNAL, SMC1A, THAP1, VPS16, VPS11, DISP1, ANO3, ZIC2, FGF8, DTYMK, JAM2, ERLIN1, TUBB4A, PRKRA, STAG2, GFM2, TAF1, PTCH1, SIX3, KMT2B,
CDON, SLC18A2, DLL1, UBQLN2, CYB5R3, SPG11, NODAL, GNE, AARS1, SORD, AFG3L2, PARK7, NUP54, PNPT1, PGBD5, FOXH1, GLI2, DLAT, CHD8, ATP1A3, FGFR1, SLC9A6, VPS13A, ATP13A2, VPS37A,
CYB5A, SPTLC1, TMEM63B, WARS2, BSCL2, VPS13C, COL6A3, SLC35B2, DDC, AOPEP, COL4A1, UBE3C, GCDH, MECR, ACTB, FITM2, SCO2, COX20, SLC39A14, CKAP2L, FTL, PLCH1, MAPT, FUS, IMPDH2
